# ELN

Organism: Homo sapiens
Source: miEAA, NPInter mature

microRNAs (39):
hsa-miR-331-3p, hsa-miR-181d-5p, hsa-miR-4254, hsa-miR-4262, hsa-miR-485-3p, hsa-miR-4308, hsa-miR-634, hsa-miR-431-3p, hsa-miR-520d-3p, hsa-miR-361-3p, hsa-miR-29a-3p, hsa-miR-30b-3p, hsa-miR-629-3p, hsa-miR-524-3p, hsa-miR-181b-5p, hsa-miR-3170, hsa-miR-1236-3p, hsa-miR-1225-3p, hsa-miR-3065-3p, hsa-miR-147a, hsa-miR-615-3p, hsa-miR-1321, hsa-miR-3202, hsa-miR-941, hsa-miR-873-5p,
hsa-miR-1915-3p, hsa-miR-1180-3p, hsa-miR-766-3p, hsa-miR-1184, hsa-miR-939-5p, hsa-miR-1261, hsa-miR-29c-3p, hsa-miR-548u, hsa-miR-29b-2-5p, hsa-miR-181a-3p, hsa-miR-299-3p, hsa-miR-1289, hsa-miR-1226-3p, hsa-miR-181c-3p
